# gga-miR-12289-3p

Organism: Gallus gallus
Source: miRDB v6.0
Method: targets predicted by MirTarget, scored from 50 to 100; a score above 80 is most likely real

Predicted targets, score 80 to 90 (1):
- MEIS1 (Meis homeobox 1)
